face development
Gallus gallus, Gene Ontology annotations

The biological process whose specific outcome is the progression of a face from an initial condition to its mature state. The face is the ventral division of the head.

Identifier: GO:0060324
Parent terms: is a animal gross anatomical part developmental process; part of head development
Child terms with annotated genes: face morphogenesis (10)
Aspect: biological process
Evidence codes: IEA electronic annotation; ISS sequence or structural similarity

Genes annotated directly (4):
- ANKRD11 (ankyrin repeat domain 11): involved in, IEA
- CHD7 (chromodomain helicase DNA binding protein 7): involved in, IEA
- SOX3 (SRY-box 3): involved in, ISS
- ZIC3 (Zic family member 3): involved in, IEA

Further genes annotated to more specific terms (10):
STRA6, MSX1, CRISPLD1, PRICKLE1, EP300, TGFBR2, TGFB2, TGFB3, CRISPLD2, WNT11
